abnormal lung adenoma incidence
Mus musculus (genes given as human orthologs), Harmonizome dataset MPO Gene-Phenotype Associations

an anomaly in the expected number of a benign epithelial neoplasm with a glandular organization arising in the lung, occurring in a specific population in a given time period (Mammalian Phenotype Ontology, MP_0020190)

Link: http://www.informatics.jax.org/searches/Phat.cgi?id=MP:0020190
Set type: phenotype
Association: gene-phenotype associations from phenotyping studies of knockout mice
Measurement: association by various assays depending on phenotype

Genes (27):
TNK1, BTG3, DNAI7, NUDT1, RASSF1, F3, LZTS1, FEN1, XPC, TSC2, BRAF, XPA, OGG1, DCLRE1A, SMAD9, GPRC5A, TP63, BECN1, NKX2-8, TP73, CDKN2C, KRAS, TP53, PPP2R1A, SSBP2,
USP44, TPX2
